Disease: GM2 gangliosidosis
Species: Danio rerio
Database: Alliance of Genome Resources disease annotations
Description: A gangliosidosis that is characterized by excessive accumulation of ganglioside GM2 and related glycolipids in the lysosomes.
Identifier: DOID:3321
Synonyms: G(M2) Gangliosidoses; GM2 gangliosidose; GM2 gangliosidoses; GM>2< gangliosidosis
Parent terms: is a gangliosidosis
Child terms with annotated genes: Tay-Sachs disease (2); Sandhoff disease (1)
Evidence codes: IEA electronic annotation

Associated genes (1):
- gm2a (ganglioside GM2 activator): implicated via orthology, IEA based on GM2A (Hsa)

Further genes annotated to more specific terms (2):
- hexa (hexosaminidase subunit alpha)
- hexb (hexosaminidase subunit beta)
